Organism: Homo sapiens
Source: Enrichr library ARCHS4 Kinases Coexp
Set type: genes whose expression correlates most with the named gene across public RNA-seq samples
Resource: http://amp.pharm.mssm.edu/archs4

Genes (299):
ABI2, AC007016.3, ACTR1B, ADAMTS3, ADAT2, ADD2, ADGRB3, ADGRG1, ADGRL3, APBA2, APP, ARHGAP21, ARNT2, ATAT1, ATP1B2, AUTS2, B4GALNT4, BASP1, CACNG4, CACNG7, CADM4, CDH2, CDH4, CDK5R1, CDON,
CHL1, CHST3, CIAO3, CLIP2, CLYBL, CNN3, CNTFR, COL1A2, COLGALT2, COQ10BP2, CORO2B, CRMP1, CSPG5, CTD-2046J7.1, CTNND2, DBN1, DCHS1, DCLK1, DCLK2, DDR1, DENND2A, DGKG, DIO2, DNER, DPYSL3,
DPYSL5, DUSP6, DYNC1LI2, EBF3, EIF4G2, ELAVL1, ELAVL3, ELMOD1, ENO2, ENOX1, ETV1, ETV4, ETV5, EXTL3, FABP7, FAM131B, FAM168A, FAM219A, FEZ1, FNBP1L, FRMD4A, FYN, FZD3, GAPDHP1, GAPDHP15,
GAPDHP2, GAPDHP21, GAPDHP24, GAPDHP27, GAPDHP33, GAPDHP36, GAPDHP38, GAPDHP39, GAPDHP40, GAPDHP41, GAPDHP42, GAPDHP44, GAPDHP45, GAPDHP46, GAPDHP52, GAPDHP60, GAPDHP61, GAPDHP62, GAPDHP63, GAPDHP64, GAPDHP65, GAPDHP66, GAPDHP67, GAPDHP68, GAPDHP69,
GAPDHP70, GAPDHP71, GAPDHP73, GAPDHP75, GBX2, GDI1, GNG2, GPM6B, GPN2, GPR161, GRIA1, GRIA4, GRIK3, GRM3, GRPEL2P2, GSTA4, HEY1, HMGN1, HSDL1, IGFBP2, IGSF3, IL17RD, ILDR2, INA, IRX1,
ITGB8, ITSN1, KBTBD11, KCNIP1, KIDINS220, KIF1B, KIF21A, KIF26B, KIF5C, KLC1, KLF12, KLHDC8A, KPTN, LIFR, LRRN1, LZTS1, MAGED1, MAGED4, MAGED4B, MAP2, MAP4K4, MARCKSL1, MEGF10, MEGF8, MLLT11,
MN1, MRM1, MYEF2, NCAM1, NCAN, NDFIP1, NES, NETO2, NLGN2, NLGN3, NOVA1, NPAS3, NRCAM, NREP, NSD3, NSG2, NSMCE2, NTRK2, NUDT13, OLIG2, ORMDL1, OTUD6B, PANX1, PBX3, PCDH10,
PCDHB10, PCDHGB6, PCDHGB7, PCDHGC3, PEG10, PEX12, PFN2, PGAP1, PGK1, PIH1D1, PIK3R3, PIP4K2B, PJA1, PJA2, PKIA, PLEKHG1, PLPPR5, PNMA1, PNO1, PODXL2, POFUT3, POLR2C, PON2, POU3F2, POU3F3,
PRMT2, PROS2P, PRRC2B, PTPRA, PTPRD, PTPRG, PTPRS, PTPRZ1, PXDNL, QKI, RAB7A, RBFOX2, RCN2, RGMA, ROBO1, RP11-293I14.2, RP11-347H15.2, RP11-378G13.2, RP11-44N17.1, RP11-616K22.1, RP3-403A15.5, RUFY3, SALL1, SBK1, SCRN1,
SDC3, SDK1, SEMA5B, SEMA6A, SEMA6D, SEPTIN3, SEPTIN7, SERINC1, SEZ6L, SHC3, SLC1A3, SLC35E2B, SLC35E4, SLC67A2, SLIT1, SMARCC2, SORCS1, SOX1, SOX9, SPRED1, SPRY1, SPRY2, SPRY4, ST6GALNAC5, ST8SIA2,
ST8SIA5, STMN4, STOX2, STX6, SYT11, TAS2R19, TAS2R63P, TAS2R64P, TCF12, TENM3, TMED10, TMED10P1, TMED10P2, TMEFF1, TMEM161BP1, TMEM178B, TMEM200C, TMEM35A, TNC, TNIK, TNKS, TRIM2, TRIM39, TRIM67, TRIM9,
TSPAN11, TTC3, TTYH1, TTYH3, TUBA1A, TUBB2A, TUBB2B, TUBB3, UBE2K, UCHL1, VANGL2, VEGFA, VGLL4, VIM, WSCD1, ZHX1-C8orf76, ZIC1, ZNF346, ZNF436, ZNF491, ZNF532, ZNF625-ZNF20, ZNF71, ZSCAN21

Gene list: TRIB2 human kinase ARCHS4 coexpression
